PD230005
Homo sapiens, Probes & Drugs

Targets (13):
- APEX1 (apurinic/apyrimidinic endodeoxyribonuclease 1): biochemical pActivity 4.85
- TGR: biochemical pActivity 4.35
- FFP: biochemical pActivity 4.25
- NPC1 (NPC intracellular cholesterol transporter 1): biochemical pActivity 6.1
- GAA (alpha glucosidase): biochemical pActivity 5.25
- POLB (DNA polymerase beta): biochemical pActivity 4.6
- KDM4E (lysine demethylase 4E): biochemical pActivity 4.55
- MAPT (microtubule associated protein tau): biochemical pActivity 4.9
- RAB9A (RAB9A, member RAS oncogene family): biochemical pActivity 6.4
- TDP1 (tyrosyl-DNA phosphodiesterase 1): biochemical pActivity 5.4
- SMN1 (survival of motor neuron 1, telomeric): biochemical pActivity 4.65
- RORC (RAR related orphan receptor C): biochemical pActivity 5.6
- CASP6 (caspase 6): biochemical pActivity 4.95
